Set: MP_ABNORMAL_ASPARTIC_ACID_LEVEL
Species: Mus musculus
Database: MSigDB 2026.2.Mm, Mammalian Phenotype Ontology
Description: anomaly in the amount of aspartic acid (2-aminobutanedioic acid), a non-essential alpha-amino used in the biosynthesis of proteins; its anion form, aspartate, may play a role in excitatory neurotransmission
Exact source: MP:0030741

Members (5):
Aspa, Rora, Prodh, Ddo, Slc38a8
